Factor: Fbxo21 (F-box protein 21)
Species: Mus musculus
Database: ChIP-Atlas target genes
Method: ChIP-seq peaks within 1 kb of the transcription start site, averaged over public experiments; at most 1,000 genes are listed

Genes ranked by mean peak score (998):
Ccdc57, Dus1l, Drg2, Trp53rkb, Dnajc11, Ncbp3, Polr2j, Med23, Polq, B4galt7, Ttc4, Dmap1, Zcchc4, Wdr70, Mrpl12, Vps25, Tatdn3, Nsl1, Api5, Rad54l2, Mrps31, Dcaf10, Nme1, Psmg3, Ube2j2,
Trp53rka, Dcp1a, Kctd5, Sec13, Mrpl44, Tmem101, Stx16, Wdr36, Mrpl30, Mitd1, Ube2z, Xtbd1, Arl8b, Atg101, Dhx8, Mrpl1, Klhl20, 5730455P16Rik, Sec22b, Uspl1, Ddx46, Tab1, Med4, Ap1g1, Nploc4,
Mrpl39, Fra10ac1, Usp30, Rab33b, Acsf3, Taco1, Smg8, Eif4e2, Sphk2, Rpl18, Sf3a3, Gpatch8, Bms1, Slc39a13, Dffb, Cep104, Exosc4, Ndufa12, Galk2, Cops2, Opa1, Ndufaf1, Lrrc59, Yipf2, Timm29,
Nomo1, Rbbp8nl, Dpy19l4, Champ1, Zfp11, Pex3, Adat2, Mterf4, Mtg1, Commd2, Srp19, Klhdc4, Mrps2, Mrpl58, Adprs, Fam149b, Ecd, Ap3s2, Cipc, Cpsf1, Mettl18, BC055324, Kdm1a, Tmem242, Arl14ep,
Ddost, Rps19bp1, Nkiras2, Acp2, Ddx18, Mrpl20, Ttc5, Tmem222, Mphosph10, Mcee, Srp68, Rnf115, Polr3c, Vps51, Tbc1d7, Psmf1, Smim12, Nup54, Cox7a2, Asb6, Mrps18c, Helq, Edc4, Stoml2, C1qbp,
Fam133b, Cdc16, Ints12, Gstcd, Nsa2, Gfm2, Snrnp27, Snrpd3, Gucd1, Rpl29, Dnttip2, Mkrn3, Nsfl1c, Ift46, Ppip5k2, Gin1, Mrpl21, Ighmbp2, Arhgef1, Rbm28, Rps3a1, Sar1b, Mdp1, Dpp8, Cacybp,
Rbm34, Dhx33, Csnk2a2, Cops9, Rplp0, Cnot10, Psmd6, Rrp15, Nus1, Ndufab1, Rpl5, Nsmce4a, Hemk1, Mettl9, Tbc1d19, Mrpl3, Npas4, Chordc1, Fam227b, Dtwd1, Slc35b2, Nuf2, Nek4, Mtmr6, Fam8a1,
Tomm22, Timm10, Rint1, Ndufs3, Kbtbd4, Ndufs7, Cox6b1, Tars2, Pcbp2, Nle1, Rgl2, Tchp, Cfap298, Tut1, Ybey, Mcm3ap, Ndufc2, Chchd2, Uchl5, Ro60, Cops8, Mdc1, Fbxw8, Banp, Zfp62,
Snrpd1, Pradc1, Cct7, Slc33a1, Zscan25, Stx18, Jrk, Top3b, Nvl, Rnf185, Utp3, Trip4, Ccar2, Shcbp1, Bfar, Rab12, Rpl36, Ints1, Rnf6, Trub2, Isy1, Tmem54, Cdk5rap1, Zfp768, Ddx56,
Sdhaf3, Mtres1, Slc9a1, Polr2c, Dnajc24, Rps17, Mnat1, Wdr11, Pfdn5, Zfp276, Vps9d1, Wdr25, Wars1, Tram1, Prrg2, Pigo, Nosip, Gfm1, Pcid2, Cul4a, Mkrn2, Txnl4b, Epn3, Dhx38, Cacng2,
Polr3b, Dusp12, Ssbp1, Ncbp2, Ncbp2as2, Yju2, Tex261, Agfg1, Slc39a3, Gtf2h2, Aar2, Ankrd46, Rrp8, Rpl26, Ilk, Tsnax, Fis1, Slc44a2, Gosr1, Dhodh, Ccz1, Wdr75, Tefm, Polr1has, Polr1h,
Eif3g, Atp5mc2, Pemt, Tsen15, Smarcd1, Krr1, Nelfb, Ddx1, Ift38, 1700037C18Rik, Tfb2m, Cnst, Wdr24, Trim41, Rpl7l1, Ppil3, Nif3l1, Mdm4, Xrn1, Man2c1, Rps7, Ints14, Slc39a6, Elp2, Naa35,
Mtmr9, Rabggta, Slc35a3, Drc2, Fibp, Eif3f, Antkmt, Polr1b, Ndufb7, Cops4, Pigq, Sharpin, Maf1, Polr3a, Cdiptos, Cdipt, Ankrd40, Sugct, Mplkip, Cep135, Aars2, Hibch, Ssrp1, Appl2, Nudt15,
Ovol2, Cog2, Smim8, Rps27l, Kdm3b, Zkscan8, Inpp5e, Ints5, Psmb3, Agk, Zfp770, Tma16, Tmem41b, Zfp35, Ciz1, Rbm45, Ark2n, Otud7b, Ndufaf3, Syt8, Nfkbil1, Atp6v1g2, Mcat, Psmc2, Jagn1,
Dnajc2, Nip7, Cog8, Ift56, Rhot1, Zkscan5, Fam177a2, Fam177a, Btbd8, Pabpc4, Slc25a27, Cyp39a1, Ccnc, Lsg1, Dhrs4, Gtf3c5, Dhx30, Ddx55, Bag6, Rbm25, Cnot8, Brf2, Trip11, Psmd1, Med17,
Zmpste24, Mrps34, Eme2, Pigc, 4930558K02Rik, Srek1ip1, Cwc27, Fem1b, Mrps33, Zfp41, Osbpl7, Prpf18, Mtbp, Mrpl13, Akr1a1, Rps20, Rcc2, Gemin7, Dennd6b, Tbpl1, Hif1an, Ercc1, Dnajc7, Tmem69, Rbm17,
Prom2, Fbxl15, Exosc6, Cab39, Rps15, Zkscan1, Ube2g2, Tmem259, Asf1a, 2310057M21Rik, Etfbkmt, Rtel1, Elac1, Golga3, Lrriq3, Fpgt, Ino80b, Traf6, Dad1, Arl6ip4, Abhd4, Bbs1, Faf1, Rubcn, Fyttd1,
Aaas, Gtf3c3, Eef1akmt2, Acbd6, Nmnat1, Lzic, Snrpe, Mtif2, 4930453N24Rik, Ptpn21, Zfp882, Slc44a1, Dph7, Vwa8, Sfi1, Nol12, Mrpl53, Rbck1, Tor1aip2, Tor1aip1, Zbtb45, Eefsec, Slc27a1, Abcd4, Plekhm3,
Psmb1, Vps52, Tln1, Rps18, Creb3, Atpaf1, Zfp148, Mrnip, Mettl25, Ccdc59, Iqsec3, Rnf216, Siral2, Bola3, Got2, Dguok, Naxe, 1110038F14Rik, Prickle4, Frs3, Pex12, Anapc5, Plekhg4, Abtb1, Ubiad1,
Rmdn1, Brd7, Adrm1, Tmem267, Rbbp5, Zkscan17, Saal1, Mrpl48, Gtse1, Thg1l, Them4, Septin2, Hdlbp, Zfp579, Mrpl16, Vmp1, Ptrh2, Klhdc2, Ublcp1, Psph, Cct6a, Nbn, Gtpbp3, Neu3, Trdmt1,
Gtpbp4, Stard3, Pih1d2, Nkapd1, Nkap, Rex1bd, Zfp113, Rpl37, Arhgef10l, Ppp1r11, Vamp1, Snrnp200, 1810024B03Rik, Palm3, Rad1, Brix1, Zfp398, Slc15a4, Cpped1, Hivep2, Exosc8, Alg5, Glra1, Trmu, Prpsap1,
Usp16, Nol7, Itgb1bp1, Grhl2, Cpsf3, Zfp408, Det1, Zfp787, Tufm, Tamm41, Rapgef1, Def8, Ndufs1, Eef1b2, Tssk6, Spout1, Ndufa13, Zfp668, Zfp646, Tbp, Uba5, Acad11, Barhl1, Ylpm1, Txndc9,
Gga1, Eif5b, Yae1d1, Ythdf2, Mettl23, Vps45, Srsf11, Ccdc91, Dlgap3, Zfp212, Nudcd3, Hddc3, Sys1, Rps14, Psmg1, Rab23, Actr8, Zfp54, Wdr83os, Wdr83, Scrt1, Rexo4, Zbtb49, Lyar, Atp8b1,
Tnpo3, Zfp142, Rnf214, Pcsk7, Bcs1l, Zpbp, Dag1, Supt7l, Slc4a1ap, Brox, Aida, Snap25, Cnpy3, Sh3gl1, Pgk1, Fbxo22, Celsr3, Tep1, Zscan26, Smg7, Mageb16, Gtf2h4, Pld3, Hook2, Eif6,
Dhrs7b, Atp5mj, 2310022A10Rik, Wdr45, Lrrc47, Zscan12, Zfp959, Rnaseh2b, Pigh, Rmp24, Gm3667, Eif2s1, Atp6v1d, Rpl36a, Ctu1, Tmem68, Tgs1, Trpm4, Tox4, Tnpo2, Rab2b, Zer1, Clasp1, Lrrc49, Ube3b,
Tmem254, Kctd10, Zdhhc6, Vti1a, Shoc2, Sem1, Bbip1, Ap5b1, Hars2, Hars1, Zfp119a, Ammecr1l, Uqcc3, Pus10, Kmt2b, Bnip2, Ruvbl2, Katnal1, Gys1, Chchd5, Mrpl40, Hira, Smarcd2, Abcf2, Eps15,
Uggt1, Scaf8, Gm7972, Cops7a, Tada3, Arpc4, Gm13285, Itgb3bp, Hspa5, Efcab7, Capza1, Zc3h7a, Dstyk, Iftap, Map2k5, Zfp606, Zkscan14, Zfp580, Mrps10, Lig4, Eef1ece2, Eef1akmt4, Alg3, Abhd13, Trrap,
Clcn4, Arap2, Tmem260, Cnep1r1, Mars2, Gm13272, Ndufaf4, Atp5me, Aurkaip1, Las1l, Cep120, Cacng3, Ndufaf7, Cebpz, Nol8, Cenpp, Zc3hc1, Ankrd13c, Xkr7, Ndufb3, Hycc2, Depdc5, Sh2b1, Gm13290, Gm13289,
Gm13288, Mbd3, Psmc6, Thap12, C330018D20Rik, Atp6v0a1, Rttn, Eloa, Paip1, Mpzl3, Tjp2, Nr2f6, Rpl32, Rasef, Invs, Erp44, Crbn, Cblc, Cds1, Ppp2cb, Nudt5, Ddb1, Cdc123, Fgfbp3, Deaf1,
Commd5, Mrpl23, Traf2, Dtwd2, Dido1, Chpf2, Kansl3, Mllt11, Cdc42se1, Zfp202, Snx18, Sppl2a, Epcam, Tbc1d15, Odad4, Mtf2, Igsf9, Enpp4, Ovol1, Psmd3, Plekhh3, Prkacb, Lonp2, Senp1, Pfkm,
Timm9, 2700049A03Rik, Mars1, Tbc1d12, Kifap3, Birc6, Zcchc9, Dynlt2a2, Dynlt2a3, Ddx20, Rdh14, Vstm2l, Dnajc16, Ralbp1, Cwc22, Sdr42e1, Kctd18, Il17re, Fam3c, Prss48, Nlrx1, Mbd2, Spef2, Ncstn, Dlgap4,
Copa, Nop16, Higd2a, Rpl10, Bag2, Rab15, Otud3, Tcf4, Tead3, Bloc1s6, Ermardl2, Tmem70, Zfp384, Zc3h11a, Zbed6, Nfat5, Lypd11, Megf8, Exd2, Hsp90ab1, Fbxo6, Uqcrc2, Sdhb, Gm2237, Fam98b,
AI413582, Scrn2, Prpf4b, Fam219b, Ate1, Vps18, Ccdc110, Nsun4, Ints4, Mlec, Zfp433, Usp8, Ubl7, Ssr2, Med20, Gm32687, Gm20517, Bysl, Ndufs2, Golga7b, Mtor, Ift54, Tmem234, Eif3i, Tob2,
Zswim1, Sgms2, Prdm10, Zkscan3, Pcnp, Ifnz, Clk3, Ubxn8, Srp9, Rnf225, Nol6, Mbtps2, Eif3m, Naxd, Nipsnap2, Mre11a, Fubp3, Cyb5r4, Ankrd49, Parp11, Haus6, Tbc1d10a, Sirt4, Ost4, Sez6,
Mdfic, Rps4x, Spata20, Pofut1, Plagl2, Med11, Efs, Myzap, Gm13287, Gm13275, Usp42, Rfesd, Erdr1x, Dnajb6, Ptcd2, Mrps27, Gramd2b, Mterf1a, AU018091, Txn2, Dlg3, Actl6a, Tbc1d13, Slc35b1, Dennd4b,
Mgat5b, Gabpa, Atp5pf, Tmem79, Tut7, Rars1, Mapk8ip2, Brwd3, Dpp9, Adnp, Ralgapb, Ep400, Rnaset2b, Rnaset2a, Cc2d1a, Brme1, Nop14, Trappc14, Grk4, Tas1r1, Raf1, Nol9, Mterf1b, Cdc50a, Pdss1,
Celf1, Mrps16, Lad1, Cbl, Reps1, Haspin, H6pd, Fcsk, Gorasp2, Cfap97, Mideas, Slc12a5, Manbal, Phax, Aldh7a1, Eif1ad, Banf1, Srek1, Chmp7, Ptpn3, Ciao3, Washc1, Mfsd1, Diaph1, Ddx47,
Cnot11, Anapc11, Alyref, Ulk3, Tmem216, Dhx16, Cdk5rap3, Sertad4, Gskip, Atg2b, Tmem80, Coq3, Ubr1, Chgb, AI429214, Ago1, Zfp114, Nr1h2, Lmx1b, 2310030G06Rik, Rer1, Morn1, Eif1b, Rpl13, Aftph,
Zfp60, Ubl5, Tmem167b, Hmgb2, Fbxl12, Dpagt1, Atox1, Usp3, Trappc3, Tgm1, Slc48a1, Ruvbl1, Rtbdn, Cox19, Scarb2, Pgap3, Ganab, R3hcc1, Pdcd6ip, Oard1, Nfya, Ptpru, Atf6b, Jup, Srsf7,
Map7, Cltc, Tor1a, Tmem127, Scg2, Kcnh1, Ipo8, Ciao1, Zbtb39, Ppan, Cald1, Cyb561d1, Gtf2b, Pomt1, Gprin1, Clns1a, Chct1, Tmem181a, Nfe2l1, Ints10, Wrap53, Trp53, Nifk
